TNPO2 (Homo sapiens): relations recorded in curated interaction databases

TNPO2 interacts with A1CF (BioGRID/HPRD) [PMID 12896982]; ADORA3 (BioGRID) [PMID 26186194]; AHCYL1 (BioGRID) [PMID 35831314]; AMPD2 (BioGRID) [PMID 35831314]; APIP (IntAct/BioGRID) [PMID 25416956, 31515488]; AQP3 (BioGRID) [PMID 33961781]; ARL13B (BioGRID) [PMID 26186194]; ARMCX6 (BioGRID) [PMID 33961781]; ARSF (BioGRID) [PMID 33961781]; ATG16L1 (BioGRID) [PMID 37689310]; AVPR2 (BioGRID) [PMID 33961781]; B3GAT1 (BioGRID) [PMID 33961781]; BAP1 (BioGRID) [PMID 35446349]; BCAM (IntAct/BioGRID) [PMID 28514442, 33961781]; BEND7 (IntAct/BioGRID) [PMID 32296183]; BIRC7 (IntAct/BioGRID) [PMID 32296183]; BIRC8 (BioGRID) [PMID 32296183]; BLMH (IntAct/BioGRID) [PMID 32296183]; BOD1L1 (BioGRID) [PMID 35831314]; BRD2 (BioGRID) [PMID 30554943]; BSG (BioGRID) [PMID 33961781]; BTNL9 (BioGRID) [PMID 33961781]; BYSL (BioGRID) [PMID 26344197]; BZW1 (BioGRID) [PMID 35831314]; C19orf38 (BioGRID) [PMID 33961781].
TNPO2 interacts with C1orf94 (IntAct/BioGRID) [PMID 25416956]; C3orf18 (BioGRID) [PMID 33961781]; C9orf78 (BioGRID) [PMID 35241646]; CA14 (IntAct/BioGRID) [PMID 26186194, 28514442, 33961781]; CAMK2B (IntAct/BioGRID) [PMID 32296183]; CAMK2D (IntAct/BioGRID) [PMID 25416956, 31515488]; CAMK2G (IntAct/BioGRID) [PMID 32296183]; CCDC158 (BioGRID) [PMID 32296183]; CD200R1 (BioGRID) [PMID 26186194]; CD274 (IntAct/BioGRID) [PMID 26186194, 28514442, 33961781]; CD40 (BioGRID) [PMID 33961781]; CD44 (IntAct/BioGRID) [PMID 28514442, 33961781]; CD68 (IntAct/BioGRID) [PMID 26186194, 28514442, 33961781]; CD70 (BioGRID) [PMID 33961781]; CD80 (BioGRID) [PMID 33961781]; CD83 (IntAct/BioGRID) [PMID 28514442, 33961781]; CHRM4 (IntAct/BioGRID) [PMID 28514442, 33961781]; CIT (BioGRID) [PMID 31586073]; COMTD1 (IntAct/BioGRID) [PMID 26186194, 28514442, 33961781]; COPS3 (BioGRID) [PMID 35831314]; COPS5 (BioGRID) [PMID 31950832, 35831314]; CRYAB (IntAct/BioGRID) [PMID 25416956]; CTAG1A (IntAct/BioGRID) [PMID 32296183]; CTAG1B (IntAct/BioGRID) [PMID 32296183]; CUL3 (BioGRID) [PMID 35563538].
TNPO2 interacts with CYB5B (BioGRID) [PMID 33961781]; DCAF4 (BioGRID) [PMID 37689310]; DLK2 (IntAct/BioGRID) [PMID 28514442, 33961781]; DNAJA1 (BioGRID) [PMID 35831314]; DPEP1 (BioGRID) [PMID 33961781]; DRD4 (BioGRID) [PMID 33961781]; EDNRB (IntAct/BioGRID) [PMID 28514442, 33961781]; EFNA4 (BioGRID) [PMID 33961781]; EFNB1 (BioGRID) [PMID 33961781]; EGFR (BioGRID) [PMID 23956138, 25754235]; ELAVL1 (BioGRID/HPRD) [PMID 14981248, 19322201]; EPHA1 (IntAct/BioGRID) [PMID 28514442, 33961781]; EXOC5 (IntAct/BioGRID) [PMID 21516116, 25416956]; F2RL1 (BioGRID) [PMID 33961781]; FAM120A (BioGRID) [PMID 29395067]; FAM174A (IntAct/BioGRID) [PMID 28514442, 33961781]; FAM234A (BioGRID) [PMID 33961781]; FAM234B (IntAct/BioGRID) [PMID 28514442, 33961781]; FCGRT (IntAct/BioGRID) [PMID 28514442, 33961781]; FH (IntAct/BioGRID) [PMID 32296183]; FLII (BioGRID) [PMID 35831314]; FNBP1 (BioGRID) [PMID 35831314]; FTO (IntAct/BioGRID) [PMID 32296183]; FUCA2 (IntAct/BioGRID) [PMID 32296183]; FXYD3 (BioGRID) [PMID 33961781].
TNPO2 interacts with FXYD6 (BioGRID) [PMID 33961781]; FZD10 (IntAct/BioGRID) [PMID 28514442, 33961781]; G3BP1 (BioGRID) [PMID 26777405]; GARRE1 (BioGRID) [PMID 29395067]; GCH1 (IntAct/BioGRID) [PMID 32296183]; GLCE (BioGRID) [PMID 33961781]; GPR17 (BioGRID) [PMID 33961781]; GPR45 (BioGRID) [PMID 33961781]; GPR84 (BioGRID) [PMID 33961781]; GPS1 (BioGRID) [PMID 35831314]; GSC2 (IntAct/BioGRID) [PMID 32296183]; GYPA (BioGRID) [PMID 33961781]; GYPB (IntAct/BioGRID) [PMID 28514442, 33961781]; H2AC4 (BioGRID) [PMID 27248496]; H2AC8 (BioGRID) [PMID 27248496]; H4C1 (BioGRID) [PMID 27248496]; H4C11 (BioGRID) [PMID 27248496]; H4C12 (BioGRID) [PMID 27248496]; H4C13 (BioGRID) [PMID 27248496]; H4C14 (BioGRID) [PMID 27248496]; H4C15 (BioGRID) [PMID 27248496]; H4C16 (BioGRID) [PMID 27248496]; H4C2 (BioGRID) [PMID 27248496]; H4C3 (BioGRID) [PMID 27248496]; H4C4 (BioGRID) [PMID 27248496].
TNPO2 interacts with H4C5 (BioGRID) [PMID 27248496]; H4C6 (BioGRID) [PMID 27248496]; H4C8 (BioGRID) [PMID 27248496]; H4C9 (BioGRID) [PMID 27248496]; HCST (BioGRID) [PMID 33961781]; HDAC1 (BioGRID) [PMID 35831314]; HMOX1 (BioGRID) [PMID 33961781]; HNRNPA1 (BioGRID) [PMID 34079125]; HNRNPH1 (BioGRID) [PMID 26760575]; HTR2C (IntAct/BioGRID) [PMID 28514442, 33961781]; IKBKG (BioGRID) [PMID 26060253]; JAZF1 (IntAct) [PMID 35016035]; KCNK3 (IntAct) [PMID 36012204]; KDM1A (BioGRID) [PMID 35831314]; KHDRBS1 (BioGRID) [PMID 35831314]; KIF23 (BioGRID) [PMID 31586073]; KIR2DL4 (BioGRID) [PMID 33961781]; KLHL2 (IntAct/BioGRID) [PMID 25416956, 31515488]; KLHL20 (BioGRID) [PMID 32296183]; KLHL3 (IntAct/BioGRID) [PMID 32296183]; KLK6 (IntAct) [PMID 32814053]; KPNB1 (BioGRID) [PMID 35271311]; KRT75 (IntAct/BioGRID) [PMID 32296183]; KRTAP8-1 (IntAct/BioGRID) [PMID 32296183]; LARP4B (BioGRID) [PMID 29395067].
TNPO2 interacts with LPAR6 (BioGRID) [PMID 26186194]; LRRC25 (BioGRID) [PMID 33961781]; LRRC4 (IntAct/BioGRID) [PMID 28514442, 33961781]; LRRFIP1 (BioGRID) [PMID 35831314]; LYPD3 (IntAct/BioGRID) [PMID 26186194, 28514442, 33961781]; MAP1B (BioGRID) [PMID 35831314]; MAP7 (BioGRID) [PMID 33961781]; MAPT (IntAct/BioGRID) [PMID 35063084, 36634849]; MEX3B (BioGRID) [PMID 29395067]; MICA (IntAct/BioGRID) [PMID 26186194, 28514442, 33961781]; MOV10 (BioGRID) [PMID 22658674]; MPZL1 (BioGRID) [PMID 33961781]; MSH6 (BioGRID) [PMID 35831314]; NCAPG (BioGRID) [PMID 35831314]; NCR3LG1 (IntAct/BioGRID) [PMID 28514442]; NME1 (IntAct/BioGRID) [PMID 25416956]; NPTN (BioGRID) [PMID 33961781]; NRP1 (BioGRID) [PMID 34709727]; NT5E (BioGRID) [PMID 26186194]; NTRK1 (BioGRID) [PMID 25921289]; NUP153 (BioGRID) [PMID 35271311]; NUP98 (BioGRID) [PMID 10875935]; NXF1 (BioGRID/HPRD) [PMID 12384575, 22658674, 29395067]; OPALIN (BioGRID) [PMID 33961781]; OTX2 (IntAct/BioGRID) [PMID 32296183].
TNPO2 interacts with OVOL2 (BioGRID) [PMID 33961781]; P2RX5 (BioGRID) [PMID 33961781]; P2RY10 (BioGRID) [PMID 33961781]; PACC1 (IntAct/BioGRID) [PMID 28514442, 33961781]; PACSIN3 (IntAct/BioGRID) [PMID 32296183]; PDLIM7 (IntAct/BioGRID) [PMID 32296183]; PFKP (BioGRID) [PMID 35831314]; PIK3CD (IntAct/HPRD) [PMID 16169070]; PINX1 (IntAct/BioGRID) [PMID 32296183]; PLEKHA4 (BioGRID) [PMID 31091453]; PNKD (IntAct/BioGRID) [PMID 26186194, 28514442]; PNMA5 (IntAct/BioGRID) [PMID 25416956]; POU6F2 (IntAct/BioGRID) [PMID 32296183]; PPP6R3 (BioGRID) [PMID 35831314]; PRMT8 (IntAct/BioGRID) [PMID 32296183]; PSMC2 (BioGRID) [PMID 35831314]; PTBP3 (IntAct) [PMID 22575643]; PTGER3 (BioGRID) [PMID 26186194]; PTP4A3 (IntAct/BioGRID) [PMID 17353931]; PTPRE (BioGRID) [PMID 27432908]; PVR (BioGRID) [PMID 33961781]; PYCR1 (IntAct/BioGRID) [PMID 32296183]; R3HDM2 (BioGRID) [PMID 29395067]; RAN (IntAct/BioGRID/HPRD) [PMID 12384575, 32296183, 35271311, 35831314]; RANBP1 (BioGRID) [PMID 35271311].
TNPO2 interacts with RBM45 (IntAct/BioGRID) [PMID 32296183]; RCOR1 (BioGRID) [PMID 35831314]; REDIC1 (IntAct/BioGRID) [PMID 32296183]; RIPK4 (IntAct) [PMID 35914814]; RNF11 (IntAct/BioGRID) [PMID 28514442, 33961781]; RNF123 (BioGRID) [PMID 29676528]; RP2 (IntAct/BioGRID) [PMID 26186194, 28514442, 33961781]; RPL11 (BioGRID) [PMID 35831314]; RPL4 (BioGRID) [PMID 28148929]; RPRD1B (IntAct/BioGRID) [PMID 32296183]; RUVBL1 (BioGRID) [PMID 35831314]; S1PR1 (BioGRID) [PMID 33961781]; SAMD4B (BioGRID) [PMID 29395067]; SCN2B (IntAct/BioGRID) [PMID 26186194, 28514442, 33961781]; SEMA4C (BioGRID) [PMID 33961781]; SERBP1 (BioGRID) [PMID 33961781]; SERTAD3 (IntAct/BioGRID) [PMID 32296183]; SF1 (IntAct/BioGRID) [PMID 32296183]; SF3B1 (BioGRID) [PMID 35831314]; SIGLECL1 (IntAct/BioGRID) [PMID 28514442, 33961781]; SIX3 (BioGRID) [PMID 33961781]; SLX9 (BioGRID) [PMID 34780483]; SNF8 (BioGRID) [PMID 35271311]; SNRNP70 (BioGRID) [PMID 35831314]; SPN (BioGRID) [PMID 33961781].
TNPO2 interacts with SUZ12 (IntAct) [PMID 35016035]; SWSAP1 (IntAct) [PMID 31665741]; SYNGR1 (BioGRID) [PMID 33961781]; TACSTD2 (BioGRID) [PMID 33961781]; TAL1 (IntAct/BioGRID) [PMID 35140242]; TBX2 (IntAct/BioGRID) [PMID 32296183]; TCL1B (IntAct/HPRD) [PMID 16169070]; TERF1 (IntAct/BioGRID) [PMID 21044950]; TGFA (BioGRID) [PMID 33961781]; THAP6 (IntAct/BioGRID) [PMID 32296183]; THRAP3 (BioGRID) [PMID 35831314]; TMA16 (IntAct/BioGRID) [PMID 28514442, 33961781, 35271311]; TMEM108 (IntAct/BioGRID) [PMID 28514442, 33961781]; TMIGD3 (BioGRID) [PMID 26186194]; TNFRSF13C (BioGRID) [PMID 33961781]; TNFSF13B (IntAct/BioGRID) [PMID 26186194, 28514442, 33961781]; TNPO1 (BioGRID) [PMID 35831314]; TNRC6A (BioGRID) [PMID 29395067]; TNRC6C (BioGRID) [PMID 29395067]; TPM3 (BioGRID) [PMID 35831314]; TRARG1 (IntAct/BioGRID) [PMID 26186194, 28514442, 33961781]; TRIM67 (BioGRID) [PMID 36215168]; TRIM8 (IntAct/BioGRID) [PMID 32296183]; TUBA1B (BioGRID) [PMID 35831314]; TUBB (BioGRID) [PMID 26344197].
TNPO2 interacts with TUBB4B (BioGRID) [PMID 35831314]; UNC93B1 (IntAct/BioGRID) [PMID 30833792]; VAMP5 (BioGRID) [PMID 33961781]; VASN (IntAct/BioGRID) [PMID 28514442, 33961781]; VCP (BioGRID) [PMID 35831314]; VIPR2 (BioGRID) [PMID 33961781]; VSIG1 (IntAct/BioGRID) [PMID 28514442, 33961781]; VSIG2 (IntAct/BioGRID) [PMID 26186194, 28514442, 33961781]; WDR76 (BioGRID) [PMID 27248496, 31353912]; XPO1 (BioGRID) [PMID 26344197]; ZBTB32 (IntAct/BioGRID) [PMID 32296183]; ZC2HC1C (IntAct/BioGRID) [PMID 32296183].
TNPO2 is in a complex with NXF1 (CORUM) [PMID 12384575]; RAN (CORUM) [PMID 12384575].